Organism: Homo sapiens
Source: Alliance of Genome Resources disease annotations
Evidence codes: IAGP association of genotype and phenotype

Associated genes (1):
- DIAPH2 (diaphanous related formin 2): implicated, IAGP

Disease: primary ovarian insufficiency 2A
A primary ovarian insufficiency that has material basis in mutation in the DIAPH2 gene on chromosome Xq22.
Identifier: DOID:0080858
Synonyms: DIAPH2-RELATED CONDITION; POF2A; premature ovarian failure 2A
Parent terms: is a X-linked dominant disease; is a primary ovarian insufficiency
